Organism: Mus musculus
Source: miEAA, miRWalk GO mature

microRNAs (5):
- mmu-let-7b-5p
- mmu-miR-122-5p
- mmu-miR-15a-5p
- mmu-miR-30e-5p
- mmu-miR-9-5p

microRNA set: GO0018401 peptidyl proline hydroxylation to 4 hydroxy l proline
